# Stress fracture

Organism: Homo sapiens
Source: Enrichr library PheWeb 2019
Set type: genes mapped to variants associated with a trait
Resource: http://pheweb.sph.umich.edu/

Genes (21):
RP11-322L20.1, FTO, GOLIM4, RDX, PTPRD, CUX2, SEL1L, ATP10A, GABRB3, RP11-613M10.9, PLPPR4, OTOL1, INPP4B, OR1B1, PTGER3, PRDM9, HABP2, ATG4C, FRMPD1, FOXN3, DCAF10
